# Pediatric systemic lupus erythematosus ORPHA:93552

Organism: Homo sapiens
Source: Enrichr library Orphanet Augmented 2021
Set type: genes associated with a disease
Resource: http://www.orphadata.org/

Genes (103):
ICAM1 ALOX5AP PLEKHO2 LIPA NINJ1 SIGLEC18P OSM CCL3 TNFRSF4 CLEC5A SLAMF8 ARID5A MGAT1 TREM2 SIGLEC9 ITGAM SRGN TYROBP CXCL8 CSF1R IL4I1 CD86 CEBPB MVP CD300C
RHBDF2 BCL2A1 RHOG STX4 SPP1 CCRL2 TGFBR2 ACP5 CCR5 BCL3 HMOX1 DCSTAMP TLR1 TGFB1 IKBKG IL4R MSC ITGB2 CD68 RIN3 FCER1G CD14 FCGR3A CAPG TRAF1
EBI3 SLAMF7 TNFSF12 CCL4 TICAM1 OSCAR LY96 IFI30 TNIP1 CTSD UPP1 EFHD2 EMP3 CASP1 NFKBIE CCL8 APOL2 FTL TYMP C1QA TCIRG1 APBB1IP SIGLEC7 TRPV2 TNFAIP3
CCL4L2 CCL7 GBP1 CCR1 MMP9 CSF1 C3AR1 CYBA IL1RN STAT4 CTSB IRAK1 HAVCR2 CD274 GPR84 RELB NFKB2 CCL3L3 IL1B AQP9 HK3 SERPINA1 TAP1 SOCS3 SELPLG
ARAP1 NCF2 PLAUR
